Organism: Homo sapiens
Source: Harmonizome dataset GO Biological Process Annotations 2015
Set type: biological process

Genes (121):
NCKAP1, HIPK1, OVOL2, FOXF2, FGFR2, HOXA5, PAX6, HSPG2, IHH, HOXC4, COL11A1, HIPK2, SIX4, HNF1B, HOXB3, TBX15, HOXA7, SMAD2, HOXD3, TWIST2, EYA1, FOXL2, SIX1, IRX5, ALX1,
ASXL2, TWIST1, HOXA6, GAS1, GNAS, SATB2, GLI3, ALDH1A3, SP3, MYF5, MDFI, GRHL2, TBX2, VAX2, RUNX2, FUZ, OSR2, MYCN, BMP7, ID2, AXIN1, TCF21, SMAD3, WNT9B, FOXF1,
CTNNB1, HOXD11, SHOX2, HOXB2, DLG1, NIPBL, SP1, ROR2, PDGFRA, NEUROD1, HLX, HOXB8, TGFBR1, WNT9A, GJB6, SETD2, HOXC11, TBX1, HOXB7, SIX2, HOXA4, TH, ALX3, COL2A1, ALX4,
SMARCA4, BMP4, LRP6, GATA4, FGF10, OSR1, TFAP2A, PRRX1, ZEB1, DSCAML1, WDR19, HOXD9, EIF4A3, KDM6A, PITX2, MEGF8, RBP4, HOXC9, KDM2B, HOXA3, LRP5, PCGF2, TGFBR2, SOX11, MEN1,
HOXB6, TCF7, HYAL1, HOXB1, NOG, GSC, HOXA11, HOXB5, NODAL, RARB, SHH, TCF7L2, PRRX2, FLVCR1, HOXB4, DLX2, HOXD10, RARG, FOXE1, MMP14, MMP16

Gene set: embryonic organ morphogenesis
Morphogenesis, during the embryonic phase, of a tissue or tissues that work together to perform a specific function or functions. Morphogenesis is the process in which anatomical structures are generated and organized. Organs are commonly observed as visibly distinct structures, but may also exist as loosely associated clusters of cells that work together to perform a specific function or functions. (Gene Ontology, GO_0048562)
Link: http://amigo.geneontology.org/amigo/term/GO:0048562
